# mannose biosynthetic process

Organism: Nakaseomyces glabratus CBS 138
Source: Gene Ontology annotations
Aspect: biological process
Evidence codes: IEA electronic annotation

The chemical reactions and pathways resulting in the formation of mannose, the aldohexose manno-hexose, the C-2 epimer of glucose.

Genes annotated directly (2):
- CAGL0B02321g: acts upstream of or within, IEA
- CAGL0I04312g: acts upstream of or within, IEA

Identifier: GO:0019307
Synonyms: mannose anabolism; mannose biosynthesis; mannose formation; mannose synthesis
Parent terms: is a mannose metabolic process; is a hexose biosynthetic process
